Set: Autosomal recessive hyper IgE syndrome
Species: Homo sapiens
Database: Enrichr library Rare Diseases AutoRIF Gene Lists
Set type: genes associated with a disease
Resource: https://amp.pharm.mssm.edu/geneshot/

Genes (58):
- IL17C (interleukin 17C)
- IRAK2 (interleukin 1 receptor associated kinase 2)
- PML (PML nuclear body scaffold)
- FAS (Fas cell surface death receptor)
- IL10 (interleukin 10)
- LCK (LCK proto-oncogene, Src family tyrosine kinase)
- CD19 (CD19 molecule)
- PDC (phosducin)
- CXCR4 (C-X-C motif chemokine receptor 4)
- HP (haptoglobin)
- CD27 (CD27 molecule)
- JAK3 (Janus kinase 3)
- CXCL10 (C-X-C motif chemokine ligand 10)
- CD4 (CD4 molecule)
- GFI1 (growth factor independent 1 transcriptional repressor)
- STAT3 (signal transducer and activator of transcription 3)
- MST1 (macrophage stimulating 1)
- ITCH (itchy E3 ubiquitin protein ligase)
- RORC (RAR related orphan receptor C)
- DOCK8 (dedicator of cytokinesis 8)
- IL17RA (interleukin 17 receptor A)
- JAK2 (Janus kinase 2)
- LIF (LIF interleukin 6 family cytokine)
- CD40LG (CD40 ligand)
- NODAL (nodal growth differentiation factor)
- CD40 (CD40 molecule)
- TCF3 (transcription factor 3)
- PEPD (peptidase D)
- CARD9 (caspase recruitment domain family member 9)
- TNF (tumor necrosis factor)
- AIRE (autoimmune regulator)
- STK4 (serine/threonine kinase 4)
- C2 (complement C2)
- IL21 (interleukin 21)
- IL21R (interleukin 21 receptor)
- ZNF341 (zinc finger protein 341)
- C3 (complement C3)
- C5 (complement C5)
- FOXN1 (forkhead box N1)
- ATM (ATM serine/threonine kinase)
- EGF (epidermal growth factor)
- SPINK5 (serine peptidase inhibitor Kazal type 5)
- CARD11 (caspase recruitment domain family member 11)
- RAG2 (recombination activating 2)
- IRAK4 (interleukin 1 receptor associated kinase 4)
- MSC (musculin)
- IFNGR1 (interferon gamma receptor 1)
- AICDA (activation induced cytidine deaminase)
- IL6 (interleukin 6)
- PGM3 (phosphoglucomutase 3)
- SERPING1 (serpin family G member 1)
- TNN (tenascin N)
- TYK2 (tyrosine kinase 2)
- RAG1 (recombination activating 1)
- SRC (SRC proto-oncogene, non-receptor tyrosine kinase)
- POMT1 (protein O-mannosyltransferase 1)
- STAT1 (signal transducer and activator of transcription 1)
- EDA (ectodysplasin A)
